Organism: Mus musculus
Source: miEAA, miRPathDB GO Biological process mature

microRNAs (6):
- mmu-miR-135a-5p
- mmu-miR-135b-5p
- mmu-miR-186-5p
- mmu-miR-1932
- mmu-miR-2861
- mmu-miR-450a-5p

microRNA set: positive regulation of transcription DNA-templated
